Relations of Homo sapiens CCDC13 in curated interaction databases, through Pathway Commons

CCDC13 interacts with AIFM1 (IntAct/BioGRID) [PMID 30021884]; ANAPC1 (IntAct) [PMID 24816561]; ASB15 (IntAct/BioGRID) [PMID 32296183]; BTG3 (IntAct) [PMID 35914814]; CARD9 (IntAct/BioGRID) [PMID 32296183]; CCDC120 (IntAct/BioGRID) [PMID 32296183]; CCDC136 (BioGRID) [PMID 32296183]; CCDC14 (IntAct) [PMID 24816561]; CCDC18 (IntAct) [PMID 24816561]; CCDC61 (IntAct) [PMID 24816561]; CCDC77 (IntAct) [PMID 24816561]; CCHCR1 (IntAct/BioGRID) [PMID 32296183]; CCND3 (IntAct/BioGRID) [PMID 32296183]; CDK5RAP2 (IntAct) [PMID 24816561]; CDR2 (IntAct/BioGRID) [PMID 32296183]; CEP131 (IntAct) [PMID 24816561]; CEP135 (IntAct) [PMID 24816561]; CEP170 (IntAct) [PMID 24816561]; CEP290 (IntAct) [PMID 24816561]; CEP350 (IntAct) [PMID 24816561]; CEP72 (IntAct) [PMID 24816561]; DDX39A (BioGRID) [PMID 32393512]; DISC1 (IntAct/BioGRID) [PMID 32296183]; EFHC2 (IntAct/BioGRID) [PMID 32296183]; EHHADH (IntAct/BioGRID) [PMID 32296183].
CCDC13 interacts with ENKD1 (IntAct/BioGRID) [PMID 32296183]; FAM161A (IntAct/BioGRID) [PMID 32296183]; FAM161B (IntAct/BioGRID) [PMID 32296183]; FAM221B (IntAct/BioGRID) [PMID 32296183]; FAM90A1 (IntAct/BioGRID) [PMID 32296183]; FCHO1 (IntAct/BioGRID) [PMID 32296183]; GMCL1 (IntAct/BioGRID) [PMID 32296183]; GOLGA2 (IntAct/BioGRID) [PMID 32296183]; HAP1 (IntAct/BioGRID) [PMID 32296183]; HOMEZ (BioGRID) [PMID 32296183]; HSF2BP (IntAct/BioGRID) [PMID 32296183]; KIAA1328 (IntAct/BioGRID) [PMID 32296183]; KRT34 (IntAct/BioGRID) [PMID 32296183]; LZTS1 (IntAct/BioGRID) [PMID 32296183]; MCRS1 (IntAct/BioGRID) [PMID 32296183]; MEOX2 (BioGRID) [PMID 32296183]; MYF5 (IntAct/BioGRID) [PMID 32296183]; NEFL (IntAct/BioGRID) [PMID 32296183]; OPTN (IntAct/BioGRID) [PMID 32296183]; PCM1 (IntAct) [PMID 24816561]; PCNT (IntAct) [PMID 24816561]; PIBF1 (IntAct/BioGRID) [PMID 24816561, 32296183]; PRDM16 (BioGRID) [PMID 32296183]; RALBP1 (IntAct/BioGRID) [PMID 32296183]; RPSA (IntAct/BioGRID) [PMID 32296183].
CCDC13 interacts with TCHP (IntAct/BioGRID) [PMID 32296183]; TCL1A (IntAct/BioGRID) [PMID 32296183]; TFIP11 (IntAct/BioGRID) [PMID 32296183]; TP53BP2 (BioGRID) [PMID 32296183]; TRAF3 (IntAct/BioGRID) [PMID 32296183]; TRIM23 (IntAct/BioGRID) [PMID 32296183]; TSGA10IP (IntAct/BioGRID) [PMID 32296183]; TUBA8 (BioGRID) [PMID 32296183]; TXLNB (IntAct/BioGRID) [PMID 32296183]; USP54 (IntAct/BioGRID) [PMID 32296183]; VPS52 (IntAct/BioGRID) [PMID 32296183]; ZBED1 (IntAct/BioGRID) [PMID 32296183]; ZBTB22 (IntAct/BioGRID) [PMID 32296183]; ZBTB43 (IntAct/BioGRID) [PMID 32296183]; ZGPAT (IntAct/BioGRID) [PMID 32296183]; ZNF670 (IntAct/BioGRID) [PMID 32296183]; ZRANB1 (IntAct/BioGRID) [PMID 32296183].